# chitin-based cuticle development

Organism: Drosophila melanogaster
Source: Gene Ontology annotations
Aspect: biological process
Evidence codes: IBA biological aspect of ancestor; IEA electronic annotation; IEP expression pattern; IGI genetic interaction; IMP mutant phenotype; ISM sequence model; ISS sequence or structural similarity

Synthesis and deposition of a chitin-based noncellular, hardened, or membranous secretion from an epithelial sheet. An example of this process is found in Drosophila melanogaster.

Genes annotated directly (142):
- Acp65Aa (Adult cuticle protein 65Aa): involved in, ISM PMID:17628275
- Alas (Aminolevulinate synthase): involved in, IMP PMID:22293958
- amd (alpha methyl dopa-resistant): involved in, IMP PMID:3021571
- Ccp84Aa (Ccp84Aa): involved in, ISM PMID:17628275
- Ccp84Ab (Ccp84Ab): involved in, ISM PMID:17628275
- Ccp84Ac (Ccp84Ac): involved in, ISM PMID:17628275
- Ccp84Ad (Ccp84Ad): involved in, ISM PMID:17628275
- Ccp84Ae (Ccp84Ae): involved in, ISM PMID:17628275
- Ccp84Af (Ccp84Af): involved in, ISM PMID:17628275
- Ccp84Ag (Ccp84Ag): involved in, ISM PMID:17628275
- CG13670 (uncharacterized protein): involved in, ISM PMID:17628275
- CG34461 (uncharacterized protein): involved in, ISM PMID:17628275
- CG34462 (uncharacterized protein): involved in, ISM PMID:17628275
- Cht12 (Chitinase 12): involved in, IMP PMID:26838602
- Cht2 (Chitinase 2): involved in, IMP PMID:26838602; IMP PMID:32770153
- Cht5 (Chitinase 5): involved in, IMP PMID:26838602
- Cht7 (Chitinase 7): involved in, IMP PMID:26838602
- Cht9 (Chitinase 9): involved in, IMP PMID:26838602
- Cpr100A (Cuticular protein 100A): involved in, ISM PMID:17628275
- Cpr11A (Cuticular protein 11A): involved in, ISM PMID:17628275
- Cpr11B (Cuticular protein 11B): involved in, ISM PMID:17628275
- Cpr12A (Cuticular protein 12A): involved in, ISM PMID:17628275
- Cpr23B (Cuticular protein 23B): involved in, ISM PMID:17628275
- Cpr30B (Cuticular protein 30B): involved in, ISM PMID:17628275
- Cpr30F (Cuticular protein 30F): involved in, ISM PMID:17628275
- Cpr31A (Cuticular protein 31A): involved in, ISM PMID:17628275
- Cpr35B (Cuticular protein 35B): involved in, ISM PMID:17628275
- Cpr47Ea (Cuticular protein 47Ea): involved in, ISM PMID:17628275
- Cpr47Eb (Cuticular protein 47Eb): involved in, ISM PMID:17628275
- Cpr47Ec (Cuticular protein 47Ec): involved in, ISM PMID:17628275
- Cpr47Ed (Cuticular protein 47Ed): involved in, ISM PMID:17628275
- Cpr47Ee (Cuticular protein 47Ee): involved in, ISM PMID:17628275
- Cpr47Ef (Cuticular protein 47Ef): involved in, ISM PMID:17628275
- Cpr47Eg (Cuticular protein 47Eg): involved in, ISM PMID:17628275
- Cpr49Aa (Cuticular protein 49Aa): involved in, ISM PMID:17628275
- Cpr49Ab (Cuticular protein 49Ab): involved in, ISM PMID:17628275
- Cpr49Ac (Cuticular protein 49Ac): involved in, ISM PMID:17628275
- Cpr49Ad (Cuticular protein 49Ad): involved in, ISM PMID:17628275
- Cpr49Ae (Cuticular protein 49Ae): involved in, ISM PMID:17628275
- Cpr49Af (Cuticular protein 49Af): involved in, ISM PMID:17628275
- Cpr49Ag (Cuticular protein 49Ag): involved in, ISM PMID:17628275
- Cpr49Ah (Cuticular protein 49Ah): involved in, ISM PMID:17628275
- Cpr50Ca (Cuticular protein 50Ca): involved in, ISM PMID:17628275
- Cpr50Cb (Cuticular protein 50Cb): involved in, ISM PMID:17628275
- Cpr51A (Cuticular protein 51A): involved in, ISM PMID:17628275
- Cpr56F (Cuticular protein 56F): involved in, ISM PMID:17628275
- Cpr57A (Cuticular protein 57A): involved in, ISM PMID:17628275
- Cpr5C (Cuticular protein 5C): involved in, ISM PMID:17628275
- Cpr60D (Cuticular protein 60D): involved in, ISM PMID:17628275
- Cpr62Ba (Cuticular protein 62Ba): involved in, ISM PMID:17628275
- Cpr62Bb (Cuticular protein 62Bb): involved in, ISM PMID:17628275
- Cpr62Bc (Cuticular protein 62Bc): involved in, ISM PMID:17628275
- Cpr64Aa (Cuticular protein 64Aa): involved in, ISM PMID:17628275
- Cpr64Ab (Cuticular protein 64Ab): involved in, ISM PMID:17628275
- Cpr64Ac (Cuticular protein 64Ac): involved in, ISM PMID:17628275
- Cpr64Ad (Cuticular protein 64Ad): involved in, ISM PMID:17628275
- Cpr65Au (Cuticular protein 65Au): involved in, ISM PMID:17628275
- Cpr65Av (Cuticular protein 65Av): involved in, ISM PMID:17628275
- Cpr65Aw (Cuticular protein 65Aw): involved in, ISM PMID:17628275
- Cpr65Ax1 (Cuticular protein 65Ax1): involved in, ISM PMID:17628275
- Cpr65Ax2 (Cuticular protein 65Ax2): involved in, ISM PMID:17628275
- Cpr65Ay (Cuticular protein 65Ay): involved in, ISM PMID:17628275
- Cpr65Az (Cuticular protein 65Az): involved in, ISM PMID:17628275
- Cpr65Ea (Cuticular protein 65Ea): involved in, ISM PMID:17628275
- Cpr65Eb (Cuticular protein 65Eb): involved in, ISM PMID:17628275
- Cpr65Ec (Cuticular protein 65Ec): involved in, ISM PMID:17628275
- Cpr66Cb (Cuticular protein 66Cb): involved in, ISM PMID:17628275
- Cpr66D (Cuticular protein 66D): involved in, ISM PMID:17628275
- Cpr67B (Cuticular protein 67B): involved in, ISM PMID:17628275
- Cpr67Fa1 (Cuticular protein 67Fa1): involved in, ISM PMID:17628275
- Cpr67Fa2 (Cuticular protein 67Fa2): involved in, ISM PMID:17628275
- Cpr67Fb (Cuticular protein 67Fb): involved in, ISM PMID:17628275
- Cpr72Ea (Cuticular protein 72Ea): involved in, ISM PMID:17628275
- Cpr72Eb (Cuticular protein 72Eb): involved in, ISM PMID:17628275
- Cpr72Ec (Cuticular protein 72Ec): involved in, ISM PMID:17628275
- Cpr73D (Cuticular protein 73D): involved in, ISM PMID:17628275
- Cpr76Ba (Cuticular protein 76Ba): involved in, ISM PMID:17628275
- Cpr76Bb (Cuticular protein 76Bb): involved in, ISM PMID:17628275
- Cpr76Bc (Cuticular protein 76Bc): involved in, ISM PMID:17628275
- Cpr76Bd (Cuticular protein 76Bd): involved in, ISM PMID:17628275
- Cpr78Ca (Cuticular protein 78Ca): involved in, ISM PMID:17628275
- Cpr78Cb (Cuticular protein 78Cb): involved in, ISM PMID:17628275
- Cpr78Cc (Cuticular protein 78Cc): involved in, ISM PMID:17628275
- Cpr78E (Cuticular protein 78E): involved in, ISM PMID:17628275
- Cpr92A (Cuticular protein 92A): involved in, ISM PMID:17628275
- Cpr92F (Cuticular protein 92F): involved in, ISM PMID:17628275
- Cpr97Ea (Cuticular protein 97Ea): involved in, ISM PMID:17628275
- Cpr97Eb (Cuticular protein 97Eb): involved in, ISM PMID:17628275
- Dhc64C (Dynein heavy chain 64C): involved in, IGI with sdt PMID:18208331
- drd (drop dead): involved in, IMP PMID:12914675
- dsx-c73A (doublesex cognate 73A): involved in, IEP PMID:18351665
- EcR (Ecdysone receptor): involved in, IMP PMID:25344753
- Edg78E (Ecdysone-dependent gene 78E): involved in, ISM PMID:17628275
- Edg84A (Ecdysone-dependent gene 84A): involved in, ISM PMID:17628275
- fabp (fatty acid binding protein): involved in, IMP PMID:36165873
- Gasp (gasp): involved in, IMP PMID:23826295; IBA
- grh (grainy head): involved in, IMP PMID:21187384
- Hakai (hakai): involved in, IMP PMID:19682089
- Idgf1 (Imaginal disc growth factor 1): involved in, IMP PMID:26838602
- Idgf3 (Imaginal disc growth factor 3): involved in, IMP PMID:26838602; IEA
- Idgf4 (Imaginal disc growth factor 4): involved in, IMP PMID:26838602
- Idgf5 (Imaginal disc growth factor 5): involved in, IMP PMID:26838602
- Idgf6 (Imaginal disc growth factor 6): involved in, IMP PMID:26838602; IMP PMID:32770153; IEA
- knk (knickkopf): involved in, IMP PMID:16287975; IMP PMID:24723222
- l(3)mbn (lethal (3) malignant blood neoplasm): involved in, ISM PMID:17628275
- Lam (Lamin): involved in, IMP PMID:15996653
- Lcp1 (Larval cuticle protein 1): involved in, ISM PMID:17628275
- Lcp2 (Larval cuticle protein 2): involved in, ISM PMID:17628275
- Lcp3 (Larval cuticle protein 3): involved in, ISM PMID:17628275
- Lcp4 (Larval cuticle protein 4): involved in, ISM PMID:17628275
- Lcp65Aa (Lcp65Aa): involved in, ISM PMID:17628275
- Lcp65Ab1 (Lcp65Ab1): involved in, ISM PMID:17628275
- Lcp65Ac (Lcp65Ac): involved in, ISM PMID:17628275
- Lcp65Ad (Lcp65Ad): involved in, ISM PMID:17628275
- Lcp65Ae (Lcp65Ae): involved in, ISM PMID:17628275
- Lcp65Af (Lcp65Af): involved in, ISM PMID:17628275
- Lcp65Ag1 (Lcp65Ag1): involved in, ISM PMID:17628275
- Lcp65Ag2 (Lcp65Ag2): involved in, ISM PMID:17628275
- Lcp65Ag3 (Larval cuticle protein): involved in, ISM PMID:17628275
- Lcp9 (Larval cuticle protein 9): involved in, ISM PMID:17628275
- mgl (Megalin): involved in, IMP PMID:21138977
- mmy (mummy): involved in, IMP PMID:21199819
- obst-A (obstructor-A): involved in, IMP PMID:22544743; IMP PMID:23826295; IBA
- obst-E (obstructor-E): involved in, IMP PMID:28076349; IBA
- Pcp (Pupal cuticle protein): involved in, ISM PMID:17628275
- resilin (resilin): involved in, ISM PMID:17628275
- Sar1 (Secretion-associated Ras-related 1): acts upstream of positive effect, IMP PMID:20520821
- sdt (stardust): involved in, IMP PMID:18208331
- Sec23 (Secretory 23): acts upstream of positive effect, IMP PMID:20520821
- Sec24CD (Secretory 24CD): acts upstream of positive effect, IMP PMID:20520821
- serp (serpentine): involved in, IMP PMID:16431371
- stw (straw): involved in, IMP PMID:21138977
- ttk (tramtrack): involved in, IMP PMID:17881489
- TwdlD (TweedleD): involved in, IMP PMID:17075064; IBA
- TwdlF (TweedleF): involved in, IEP PMID:17075064; IBA
- TwdlH (TweedleH): involved in, IEP PMID:17075064; IBA
- Vajk1 (Vajk1): involved in, IMP PMID:28633893; IBA
- Vajk2 (Vajk2): involved in, ISS PMID:28633893
- Vajk3 (Vajk3): involved in, ISS PMID:28633893
- Vajk4 (Vajk4): involved in, ISS PMID:28633893
- verm (vermiform): involved in, IMP PMID:16431371
- wol (wollknaeuel): involved in, IMP PMID:21199819

Genes annotated directly: involved in, IBA (4):
CG42296, CG7290, obst-B, Peritrophin-A

Genes annotated directly: involved in, ISS; IBA (23):
- Tb (Tubby)
- Twdlalpha (Tweedlealpha)
- TwdlB (TweedleB)
- Twdlbeta (Tweedlebeta)
- TwdlC (TweedleC)
- TwdlE (TweedleE)
- TwdlG (TweedleG)
- TwdlJ (TweedleJ)
- TwdlK (TweedleK)
- TwdlL (TweedleL)
- TwdlM (TweedleM)
- TwdlN (TweedleN)
- TwdlO (TweedleO)
- TwdlP (TweedleP)
- TwdlQ (TweedleQ)
- TwdlR (TweedleR)
- TwdlS (TweedleS)
- TwdlT (TweedleT)
- TwdlV (TweedleV)
- TwdlW (TweedleW)
- TwdlX (TweedleX)
- TwdlY (TweedleY)
- TwdlZ (TweedleZ)

Further genes annotated to more specific terms (14):
Acp1, Apc2, dib, dpy, Duox, ecd, exp, fred, gammaCOP, kkv, pio, pot, puc, reb

Identifier: GO:0040003
Synonyms: chitin-based cuticle anabolism; chitin-based cuticle biosynthetic process; chitin-based cuticle formation; chitin-based cuticle synthesis
Parent terms: is a cuticle development; is a animal gross anatomical part developmental process
Child terms with annotated genes: chitin-based embryonic cuticle biosynthetic process (15); adult chitin-based cuticle development (6)
